protein-DNA covalent cross-linking activity
Rattus norvegicus, Gene Ontology annotations

Catalysis of the cross-link between a protein and a DNA abasic site, forming a thiazolidine linkage between a DNA ring-opened abasic site and the alpha-amino and sulfhydryl substituents of cysteine residue of the protein.

Identifier: GO:0160129
Parent terms: is a lyase activity
Aspect: molecular function
Evidence codes: IBA biological aspect of ancestor; IEA electronic annotation; ISO sequence orthology; ISS sequence or structural similarity

Genes annotated directly (1):
- Hmces (5-hydroxymethylcytosine binding, ES cell specific): enables, ISS; IBA; IEA; ISO
